Pathway: androgen signaling pathway
Species: Rattus norvegicus
Database: Rat Genome Database Pathway Ontology annotations
Description: Androgens are C19 steroids that constitutes the male sex hormones. They are also the precursors of female sex hormones, the estrogens. Testosterone and its more potent metabolite, dihydrotestosterone bind to androgen receptors to then translocate to the nucleus and activate the transcription of target genes. Many regulators, both activators and repressors, have been identified. Upregulation of receptor activity has been implicated in prostate cancer.
Identifier: PW:0000564
Parent terms: is a sex steroids signaling pathway; is a transcription factor mediated signaling pathway; is a transcription pathway via transcription factor mediated signaling
Child terms with annotated genes: altered androgen signaling pathway (3)
Evidence codes: IMP mutant phenotype; ISO sequence orthology

Genes annotated directly (17):
- Hsp90ab1 (heat shock protein 90 alpha family class B member 1): ISO PMID:16356826
- Carm1 (coactivator-associated arginine methyltransferase 1): ISO PMID:17163421
- Ncoa3 (nuclear receptor coactivator 3): ISO PMID:17163421
- Stip1 (stress-induced phosphoprotein 1): ISO PMID:16356826
- Hsp90aa1 (heat shock protein 90 alpha family class A member 1): ISO PMID:16356826
- Ncoa2 (nuclear receptor coactivator 2): ISO PMID:17163421
- Prmt1 (protein arginine methyltransferase 1): ISO PMID:17163421
- Pias2 (protein inhibitor of activated STAT, 2): IMP PMID:9920921
- Ncor2 (nuclear receptor co-repressor 2): ISO PMID:17163421
- Ncoa1 (nuclear receptor coactivator 1): ISO PMID:17163421
- St13 (ST13, Hsp70 interacting protein): ISO PMID:16356826
- Ncor1 (nuclear receptor co-repressor 1): ISO PMID:17163421
- Ep300 (EP300 lysine acetyltransferase): ISO PMID:17163421
- Hspa8 (heat shock protein family A (Hsp70) member 8): ISO PMID:16356826
- Dnaja2 (DnaJ heat shock protein family (Hsp40) member A2): ISO PMID:16356826
- Ar (androgen receptor): ISO PMID:16356826
- Crebbp (CREB binding lysine acetyltransferase): ISO PMID:17163421
